Organism: Caenorhabditis elegans
Source: WormEnrichr library Anatomic Associations WormBase 2018
Set type: genes associated with an anatomical structure

Genes (512):
acc-1 acc-2 ace-2 ace-3 ace-4 acr-15 acr-16 acr-18 add-1 age-1 aha-1 aho-3 amx-1 aptf-1 arr-1 arrd-17 arrd-4 asna-1 ast-1 bas-1 bra-1 C33A12.4 C39D10.5 calf-1 cam-1
cank-26 casy-1 cat-1 cat-4 ceh-10 ceh-13 ceh-14 ceh-19 ceh-24 ceh-32 ceh-36 ceh-37 ceh-38 cex-1 cfi-1 che-1 che-6 che-7 cho-1 clc-6 clhm-1 cnb-1 cng-1 cng-2 cng-3
cni-1 cnx-1 coel-1 cog-1 coq-8 crh-1 crtc-1 csk-1 cup-5 cylc-2 dac-1 daf-11 daf-2 daf-22 daf-25 daf-28 daf-37 daf-38 daf-41 daf-7 daf-8 dbl-1 dcar-1 deg-1 del-2
del-3 del-4 dgk-3 die-1 dkf-1 dkf-2 dlc-2 dop-2 dop-3 dop-4 dop-5 dop-6 dpy-14 dsc-1 dyf-11 dyf-2 dyf-3 dylt-1 eat-4 efn-2 EGAP5.1 egl-19 egl-2 egl-30 egl-4
egl-43 elpc-1 elpc-3 elt-2 eri-6 eri-7 ets-5 fax-1 fkh-2 fkh-8 flp-1 flp-10 flp-11 flp-12 flp-13 flp-18 flp-19 flp-20 flp-21 flp-22 flp-25 flp-4 flp-5 flp-6 flp-7
flp-8 flr-4 fozi-1 frpr-18 frpr-4 fut-1 gbb-1 gcs-1 gcy-1 gcy-12 gcy-13 gcy-14 gcy-15 gcy-18 gcy-19 gcy-2 gcy-20 gcy-21 gcy-23 gcy-27 gcy-29 gcy-3 gcy-6 gcy-7 gcy-8
glb-5 glna-3 glp-1 glr-1 glr-2 glr-5 goa-1 gon-1 gpa-1 gpa-10 gpa-11 gpa-13 gpa-14 gpa-15 gpa-2 gpa-3 gpa-4 gpa-5 gpa-6 gpa-9 gpc-1 grk-2 grld-1 gtr-1 gur-3
H03A11.2 hda-3 hda-4 hen-1 hlh-10 hlh-14 hlh-2 hlh-29 hlh-34 hpl-2 hst-2 hst-6 ida-1 ift-81 ins-1 ins-22 ins-26 ins-3 ins-32 ins-35 ins-4 ins-5 ins-6 ins-7 ins-9
inx-1 inx-12 inx-17 inx-18 inx-19 inx-6 inx-7 inx-8 inx-9 jbts-14 K07C11.10 kal-1 kap-1 kel-8 kin-29 kqt-3 kvs-1 lad-2 lag-2 lgc-35 lgc-55 lgc-57 lgc-58 lim-4 lim-6
lin-11 lin-4 lite-1 lst-1 lsy-2 lsy-27 lsy-6 mab-3 madd-4 magi-1 maph-9 mapk-15 mbr-1 mef-2 memo-1 mgl-1 mgl-3 mig-10 mir-124 mir-1821 mir-273 mir-34 mir-71 mir-791 mir-793
mks-5 mls-2 mod-1 mod-5 mps-1 mps-2 mps-3 mps-4 mpz-1 msi-1 mut-7 mxl-3 myrf-1 ncam-1 ncr-1 ncs-1 ncx-4 ncx-6 ncx-7 nhr-253 nhr-36 nhr-38 nhr-50 nhr-67 nhr-69
nhr-79 nhr-83 nkat-1 nlp-1 nlp-10 nlp-14 nlp-15 nlp-18 nlp-21 nlp-22 nlp-24 nlp-27 nlp-3 nlp-5 nlp-57 nlp-6 nlp-60 nlp-7 nlp-8 nlp-9 nmr-1 nphp-1 nphp-4 npr-1 npr-15
npr-17 npr-2 npr-22 npr-4 npr-5 npr-9 nrde-3 nssp-62 nssp-63 nsy-1 nsy-4 nsy-7 ntc-1 ntr-1 ntr-2 ocr-1 ocr-2 octr-1 odr-1 odr-10 odr-3 odr-4 odr-7 odr-8 oig-8
olrn-1 ops-1 osg-1 osm-10 osm-3 osm-6 osm-9 pcrg-1 pde-1 pde-2 pde-5 pdf-1 pdf-2 pdfr-1 pef-1 peli-1 pept-3 pgp-2 pitp-1 pkc-1 pkc-2 plc-1 pnc-1 ptb-1 pxf-1
qdpr-1 qui-1 R102.2 rab-6.1 rgs-3 rig-1 rig-3 rig-5 rig-6 riok-1 selt-1.1 selt-1.2 ser-1 ser-2 ser-3 ser-4 ser-5 ser-6 sgk-1 shn-1 skn-1 slo-1 slo-2 sma-6 snet-1
snf-11 snf-5 sod-5 sox-2 sox-3 spin-3 sptf-1 sra-11 sra-13 sra-17 sra-39 sra-6 sra-9 srab-1 srab-14 srab-16 srab-24 srab-4 srab-9 srb-6 srbc-64 srbc-66 src-1 srd-1 srd-16
srd-17 srd-23 srd-33 sre-1 sre-4 srg-30 srg-36 srg-37 srg-41 srg-47 srh-10 srh-132 srh-139 srh-142 srh-18 srh-220 srh-234 srh-25 srh-281 srh-68 srh-74 sri-14 sri-51 srsx-3 srsx-37
srtx-1 sru-38 sru-4 srv-11 srx-43 srx-44 srx-47 srx-76 srz-1 srz-6 ssu-1 sto-3 str-1 str-163 str-199 str-2 str-220 str-3 str-44 svh-1 syd-9 syg-1 syg-2 tab-1 tax-2
tax-6 tba-9 tbb-4 tbh-1 tbx-2 tdc-1 tmc-1 tol-1 top-1 tor-2 tph-1 trak-1 trpa-1 trpa-2 trx-1 trx-2 ttbk-3 ttbk-4 ttbk-5 ttbk-6 ttx-1 ttx-3 ttx-7 tub-1 tyra-2
tyra-3 ugt-50 ugt-56 unc-103 unc-104 unc-116 unc-17 unc-2 unc-25 unc-29 unc-3 unc-30 unc-36 unc-37 unc-42 unc-43 unc-46 unc-47 unc-5 unc-6 unc-7 unc-8 unc-9 vab-1 vab-8
vdac-1 vem-1 ver-2 wrk-1 Y55D5A.1 zig-1 zig-2 zig-3 zig-4 zig-5 ZK856.14 ztf-3

Gene set: lateral ganglion left neuron(WBbt:0005102)
